negative regulation of glomerular mesangial cell proliferation
Gallus gallus, Gene Ontology annotations

Any process that decreases the frequency, rate or extent of glomerular mesangial cell proliferation.

Identifier: GO:0072125
Parent terms: is a regulation of glomerular mesangial cell proliferation; is a negative regulation of cell proliferation involved in kidney development
Regulates: negatively regulates glomerular mesangial cell proliferation
Aspect: biological process
Evidence codes: IEA electronic annotation

Genes annotated directly (2):
- BMP7 (bone morphogenetic protein 7): involved in, IEA
- BMP4 (bone morphogenetic protein 4): involved in, IEA
